microRNA set: CHMP1B
Species: Homo sapiens
Database: miEAA, miRTarBase mature

microRNAs (89):
- hsa-miR-544b
- hsa-miR-450a-1-3p
- hsa-miR-6851-5p
- hsa-miR-4722-5p
- hsa-miR-7977
- hsa-miR-6808-5p
- hsa-miR-7847-3p
- hsa-miR-7162-3p
- hsa-miR-30c-1-3p
- hsa-miR-6884-5p
- hsa-miR-541-3p
- hsa-miR-548aj-3p
- hsa-miR-3689c
- hsa-miR-548s
- hsa-miR-5582-3p
- hsa-miR-1247-3p
- hsa-miR-940
- hsa-miR-3913-5p
- hsa-miR-6893-5p
- hsa-miR-887-5p
- hsa-miR-6779-5p
- hsa-miR-3622a-3p
- hsa-miR-4421
- hsa-miR-455-3p
- hsa-miR-6516-5p
- hsa-miR-183-3p
- hsa-miR-548j-3p
- hsa-miR-654-5p
- hsa-miR-548am-3p
- hsa-miR-665
- hsa-miR-339-5p
- hsa-miR-7106-5p
- hsa-miR-1827
- hsa-miR-4452
- hsa-miR-3926
- hsa-miR-3122
- hsa-miR-10a-5p
- hsa-miR-30c-2-3p
- hsa-miR-4433a-3p
- hsa-miR-4684-5p
- hsa-miR-10b-5p
- hsa-miR-6134
- hsa-miR-3929
- hsa-miR-6765-3p
- hsa-miR-4768-3p
- hsa-miR-548ah-3p
- hsa-miR-593-3p
- hsa-miR-3689a-3p
- hsa-miR-548x-3p
- hsa-miR-4468
- hsa-miR-1228-5p
- hsa-miR-3190-5p
- hsa-miR-5699-3p
- hsa-miR-555
- hsa-miR-1273h-5p
- hsa-miR-548aq-3p
- hsa-miR-377-5p
- hsa-miR-34b-3p
- hsa-miR-3622b-3p
- hsa-miR-6780a-5p
- hsa-miR-6500-3p
- hsa-miR-6732-3p
- hsa-miR-3689b-3p
- hsa-miR-149-3p
- hsa-miR-6895-3p
- hsa-miR-7160-5p
- hsa-miR-6086
- hsa-miR-6788-5p
- hsa-miR-6513-5p
- hsa-miR-4478
- hsa-miR-6818-3p
- hsa-miR-7854-3p
- hsa-miR-4649-3p
- hsa-miR-4756-3p
- hsa-miR-30b-3p
- hsa-miR-548ae-3p
- hsa-miR-6880-5p
- hsa-miR-3606-5p
- hsa-miR-383-3p
- hsa-miR-6883-5p
- hsa-miR-3614-5p
- hsa-miR-1292-3p
- hsa-miR-3689d
- hsa-miR-6799-5p
- hsa-miR-6499-3p
- hsa-miR-6849-3p
- hsa-miR-485-5p
- hsa-miR-6785-5p
- hsa-miR-4728-5p
